Organism: Homo sapiens
Source: miEAA, miRPathDB GO Molecular function mature

microRNAs (7):
hsa-miR-148a-3p, hsa-miR-200b-3p, hsa-miR-5007-3p, hsa-miR-144-5p, hsa-miR-135a-5p, hsa-miR-200c-3p, hsa-miR-203a-3p

microRNA set: myosin-light-chain-phosphatase activity
